Organism: Homo sapiens
Source: ChEA3 tissue library, hematopoietic
Content: genes co-expressed with the factor in samples of this tissue

Co-expressed genes (300):
GATA1, BLVRB, NFE2, AHSP, PRDX2, AF196972.4, UROD, RHAG, HMBS, OR56B2, ANK1, KLF1, RP11-302K17.4, FECH, TMEM14C, HSPE1P16, S100A3, RHCE, MINPP1, MYL4, EPOR, TMEM14B, PKLR, RAD23A, SLC40A1,
ATP5IF1, EPB42, UBAC1, CA1, HBD, GYPA, SMIM5, ALAD, CA2, SOD1, CPOX, HES6, MPC2, KEL, ERFE, SLC25A37, OAT, SMIM1, SPTB, TLCD4, KLHDC8B, APOBEC3C, ICAM4, LEPR, TFRC,
HBB, ECH1, ALAS2, ADD2, MGAT3, UROS, TFAMP2, SPTA1, A4GALT, AMMECR1, XK, TFR2, DMTN, HEMGN, NDUFAF3, BLVRA, RP11-216N14.10, LXN, CLCN4, KCNH2, RAB3IL1, FAM178B, TAL1, HK1, TRIM10,
MFSD2B, GYPB, TANGO2, SLC4A1, SF3B5, GYPC, DPM2, YPEL4, GFUS, BCS1L, RFESD, RP11-187C18.3, TIMM13, RP11-173G21.1, MRPL57, OSBP2, GMPR, SLC25A39, HDDC3, TOMM22P5, PLEK2, ELOB, RPS5, UBXN10, PSMF1,
BMP2K, EIF2B3, FBXO7, SELENBP1, HPS1, COX6A1, PSMB5, NHP2, RPL36, XTBD1P2, PCLAF, PDZK1IP1, APRT, SLC2A1, ABCB6, UQCC2, TSPO2, RAB6B, NDUFB8, SYNGR1, CASP3P1, TRAK2, SMIM10, RNF5, NDUFB11,
SLC29A1, PAQR9, AKR1C3, HIGD1A, SLC38A5, ERMAP, CD36, SLC6A9, CHEK2P3, MYH10, TXN2, RPS19, APOBEC3B, RAP1GAP, FHDC1, ARL2, AC016629.7, TST, PSMA5, NAA38, CAVIN2, BCL2L1, EIF3I, AP2M1, POLR2F,
COPS6, ICAM2, FAXDC2, RPL21, KLHDC8A, CNRIP1, APOC1, MRPS9, UCP2, UQCRC1, AC096582.9, GCAT, S100A6, TUBG1, CISD2, MRPL27, CAST, BEX3, CKS2, ABCB10, STRA13, DNAJC9, TUBAL3, SLC22A23, MCRS1,
ATP5MC1, MED28P7, UBE2V1, RCL1, PSMB3, GET3, HCN3, TUBB2A, AP2S1, POLR2I, C19orf53, PSMB6, NARF, IRX4, DNAJC6, TK1, UQCR10, SLC6A8, MRPL18, TSPAN17, TMBIM1, UBL4A, MRPL2, RPS14, TAC3,
MTLN, UBB, RP11-423E7.1, SEC14L2, CUTA, SDHD, NOSIP, SLC39A4, TMEM141, CMBL, SNRPC, LPCAT3, SNCA, HAGH, CDC20, EIF6, SRI, AK1, TIMM17B, CA3, LAMTOR1, HBG2, CR1L, ELOF1, RFPL2,
TNS1, NDUFA11, ACHE, UBE2T, ANKRD9, NOP10, DHRS7B, CDH1, PHOSPHO1, ABHD5, DLGAP5, MRPS10, NOP16, TPSG1, PNMT, ABCC5, POMGNT2, MPP1, NDUFB6, STEAP3, ELOVL1, ACKR1, MRPL50, SEPTIN7P6, ATP5MC2,
MRPL24, TMOD1, SNRPD2, MIMS2, CTSE, NUDT1, RP11-495P10.10, CDC37P1, HBA1, WDR83OS, MBOAT2, GSTA9P, SLC25A5, ARV1, BANF1, ROMO1, NUDT19, TALDO1, GDF15, SELENOH, MIF, PSMC3, MRPL51, FXN, CHID1,
NDUFB9, ILF2, CCNB2, CLCN3, PPT2, AARS1, DNAJA4, CD82, ATP5F1C, RILP, DOLPP1, MOSPD1, NFIA, TAF9, PSMA7, H1-5, THOC3, VDAC3, RP11-956A19.1, OR2T33, NOP58, NEDD4L, RPL23A, PIGQ, CCNF

Transcription factor: GFI1B (growth factor independent 1B transcriptional repressor)
